GO term: mitochondrial ATP transmembrane transport
Species: Danio rerio
Database: Gene Ontology annotations
Description: The process in which ATP is transported across a mitochondrial membrane, into or out of the mitochondrion.
Identifier: GO:1990544
Parent terms: is a ATP transport; is a purine-containing compound transmembrane transport; is a nucleotide transmembrane transport
Aspect: biological process
Evidence codes: IBA biological aspect of ancestor; IEA electronic annotation; ISS sequence or structural similarity

Genes annotated directly (4):
- si:dkey-251i10.1 (si:dkey-251i10.1): involved in, IEA
- slc25a17l (solute carrier family 25 member 17-like): involved in, IEA
- slc25a23b (solute carrier family 25 member 23b): involved in, IBA
- slc25a24 (solute carrier family 25 member 24): involved in, ISS
